Organism: Schizosaccharomyces pombe
Source: PomBase single-locus phenotype annotations

Genes whose perturbation gives this phenotype (1):
- lsg1 (Lsk1 complex gamma subunit lsg1): lsg1delta (deletion, microscopy) PMID:21931816

Phenotype: elongated vegetative cell with fragmented septum and more than four nuclei
A cell morphology phenotype in which vegetative a cell is elongated, and contains more than four nuclei and pieces of a septum that does not completely bisect the cell.
Identifier: FYPO:0004158
Synonyms: elongated cell with fragmented septum and more than four nuclei during vegetative growth; long vegetative cell with fragmented septum and more than four nuclei
Parent terms: is a elongated vegetative cell with more than four nuclei
